Organism: Homo sapiens
Source: Enrichr library Enrichr Users Contributed Lists 2020
Set type: gene lists contributed by users
Resource: https://maayanlab.cloud/Enrichr

Genes (343):
SKI, SVEP1, GABRA4, RFTN1, STON1-GTF2A1L, LIMCH1, ZNF804A, TTN, COG5, HLA-DRB4, TRIM77, NOTCH1, TRMT1L, OR1A1, YBX2, TRAK1, ANO2, FBXW7, NRG3, HEG1, PAPPA2, PPIL2, RTTN, EHHADH, MFSD6L,
ZNF804B, MAGEL2, RPGRIP1, OR10G4, GPR157, UPP2, HTR1A, FBXO42, ACSM2B, KCNA7, FAM90A23, ANKRD53, MYH8, OR2T6, DSCAM, EFR3B, SORCS1, THSD7A, PCDH11Y, OR4F6, CD8B, KCNMB3, CYB5R5, DNAH1, FAM90A16,
TRIM43, TRIM51G, SPATS1, RAB31, FAP, FAT2, TEKT3, GLB1, ATP2C1, FAM90A20, RECQL4, TRIM51, TRAPPC12, MAST2, ARR3, HNRNPM, MUC16, UNC5B, FAM90A24, TNIP3, FAM90A22, KRT82, PRB2, UTP14C, NOTCH2,
MMD, NLRP14, KLHL11, ASPA, TRIM49, OR10G8, EMC3, TP53, HAVCR1, CD200R1, DMXL2, OR5K4, POLI, PKD2, KDR, CEP70, GDI1, HGFAC, KRTAP24-1, MCM2, SPDYE4, KRTAP5-10, KLK15, TRPC3, CNTNAP5,
ACSM2A, NCAM1, ALG9, OR2A5, TRIM49B, GPR63, KHDC3L, PCLO, POLRMT, ASTN2, SLCO6A1, MYT1L, BPIFA3, APOBR, PRDM1, MUC20, TAF1, DZIP3, GOLIM4, OR10G9, TPTE2, MYO15A, FAM90A27P, LRP2, BOD1L2,
ITPKC, TRPM5, DNAJB12, EML5, KLK14, TICAM1, FAM90A14, PRB3, TAGAP, RASAL1, PCOLCE2, SLC4A4, PPP1R3A, PARP14, COL4A4, TMEM198, FAM90A18, SLC22A2, TERT, KRT76, IZUMO1, OLFM3, PCDHB14, TRIM64B, GLB1L3,
KMT2C, NOTCH3, UNC13C, AKAP13, TKTL2, CCDC22, ARL11, WDFY4, DYTN, NMT1, THSD7B, ANKUB1, FHAD1, PRH1, STON1, ANKRD6, RYR3, EGFLAM, FAM90A5, HLA-DRB3, MBD1, CCDC150, MYLK, CFH, BOD1,
RSF1, FREM2, CD8B2, TRPM3, CDKN2A, HBS1L, TAF1L, RTP2, AFF4, LRRC14B, CTDSP2, SOCS6, NUP155, HDAC9, OR51B2, MKLN1, OR8B2, ZNF235, IRGM, CDON, PGK2, FNDC3B, FIP1L1, GAS2L2, KRTAP5-7,
MYRFL, FSIP2, ADAMTS2, RABGAP1, ANK1, USH2A, FAM90A17, MTMR9, KLHL4, FAM90A19, YEATS2, FLT1, DLAT, CLCN2, PFAS, PIP4K2C, FAM90A8, KNG1, EPM2AIP1, RP1L1, FCER2, LRRC71, TRHDE, MORN1, TRAF3,
MGAT4C, PRB1, OR1A2, SFRP4, DNAH11, AHSG, SCN5A, EIF2B5, ZNF775, HLA-DRB1, SGSH, CHRNA6, NOTCH4, UTP14A, CLCN1, OR8B3, ZNF324B, NIPBL, ITIH4, ROBO4, RAPGEFL1, OBSCN, TAAR9, MROH8, SI,
TRIM49D2, SLC22A15, HRH3, TMEM171, PCMTD1, TRIM49D1, FAM90A12, CDR1, TPSB2, CHRM2, FAM90A10, FAM90A26, SLC39A4, SEMA3C, PCIF1, GABBR1, CTC1, SERPINA10, PRH2, ZNF329, ZNF423, IL17RD, KRTAP5-2, FBXO40, VPS8,
FREM1, KRTAP5-5, IL5RA, FAM90A15, TMEM252, KRT8, KIF26B, PCDH11X, MGAM, TPTE, ADAMTS16, NPAS4, HYDIN, FAM90A13, ZPLD1, OTUD7B, KCP, FAM90A1, CD200R1L, KIF21A, WNT8A, TPSAB1, ASB16, FAM90A9, MCCC1,
TRIM64, ADAMTS18, CKAP4, FAM90A2P, GLI2, CSMD3, KRT4, EHF, TRIM43B, PRB4, TRIM49C, PI15, EFCAB8, TRIM64C, TNIK, FMO2, NRXN2, ENOX2, ADCY2, UTRN, ZNF623, PTPRH, DLC1, PRKCB, SMG6,
AGXT2, PROM1, FAM90A7, LRTM3, HLA-DRB5, TCAP, HMCN2, IGSF3, PAPOLA, OR6B2, SUFU, DPYSL2, NOD2, ZNF324, BCR, DNAH9, SLC4A10, OR10K2

Gene set: lung cancer
